Organism: Dictyostelium discoideum
Source: Gene Ontology annotations
Aspect: molecular function
Evidence codes: IBA biological aspect of ancestor

Genes annotated directly (1):
- uba5 (E1-like enzyme family protein): enables, IBA

GO term: UFM1 activating enzyme activity
Catalysis of the activation of the small ubiquitin-related modifier UFM1, through the formation of an ATP-dependent high-energy thiolester bond.
Identifier: GO:0071566
Parent terms: is a ubiquitin-like modifier activating enzyme activity
